Organism: Pseudomonas aeruginosa PAO1
Source: Gene Ontology annotations
Aspect: molecular function
Evidence codes: IBA biological aspect of ancestor; IEA electronic annotation

Genes annotated directly (4):
- glpQ: enables, IEA; IBA
- PA2352: enables, IBA; IEA
- PA2990: enables, IBA; IEA
- PA4792 (hypothetical protein): enables, IEA

GO term: glycerophosphodiester phosphodiesterase activity
Catalysis of the reaction: a glycerophosphodiester + H2O = an alcohol + sn-glycerol 3-phosphate.
Identifier: GO:0008889
Parent terms: is a phosphoric diester hydrolase activity
